Set: LANGUAGE FUNCTIONAL CONNECTIVITY
Species: Homo sapiens
Database: Enrichr library GWAS Catalog 2025
Set type: genes mapped to variants associated with a trait
Resource: https://www.ebi.ac.uk/gwas

Genes (17):
ARB2A DACT1 EPHA3 FURIN KANSL1 MCTP1 PAX8 PIPOX PLCE1 PRPF31 PTGDR SEZ6 SLF1 TBC1D22A TBC1D5 UFL1 ZIC4
